Transcription factor: Bhlha15 (basic helix-loop-helix family, member a15) (part 1 of 4)
Species: Mus musculus
Database: UniBind robust binding sites
Method: ChIP-seq peaks with a well-placed motif match, within 1000 bases of a transcription start site; from most of the collection's experiments

Genes with a site, most supported first (10432):
Eif5b, Txndc9, Tbc1d8, Gm18303, Mob4, 1700066M21Rik, 4930558J18Rik, Rnf25, Stk36, Abcb6, Gigyf2, Gm28536, ENSMUSG00000096712, ENSMUSG00000101955, Lgr6, Shisa4, Tpr, Odr4, Sec16b, Creg1, Usf1, Zbtb18, Pycr2, Gm10516, Gm37055,
4930503O07Rik, Stxbp5, ENSMUSG00000112146, Abracl, Ptprk, Frk, Ostm1, Ddit4, Arid5b, Sbno2, Csnk1g2, Mir1191b, Csrp2, Llph, Mon2, Naca, Cnpy2, Pa2g4, Erbb3, Limk2, Smtn, Xbp1, H2az2, Mat2b, Sqstm1,
Rufy1, Hint1, Snap47, Jmjd4, Akap10, Specc1, Gas7, Gabarap, Nxn, Myo18a, Synrg, Arhgap23, Smarce1, Krtap1-4, Krtap1-3, Krtap4-7, Krtap4-25, Krtap4-22, Krtap4-9, Krtap4-20, Krtap4-13, Krtap4-26, Krtap4-27, Krtap9-21, Krtap9-20,
Krtap9-1, Krtap9-22, Krtap9-5, Dnajc7, Nkiras2, Stat5b, Mlx, Nbr1, Dusp3, Cfap97d1, Bloodlinc, Sox9, Smim5, Aanat, Pgs1, 5033421B08Rik, Rrm2, Mettl28, Srp54a, Vcpkmt, Map4k5, Mnat1, Rhoj, Tgfb3, Gm48008,
Ston2, Tasor2, Gm48890, ENSMUSG00000082396, H4c11, Serpinb1a, Serpinb9, ENSMUSG00000097375, Gm37238, Fbxw17, Gadd45g, ENSMUSG00000096212, ENSMUSG00000113626, Zfp808, ENSMUSG00000110393, Clptm1l, ENSMUSG00000089940, Naip2, AI197445, Pde4d, Chchd1, ENSMUSG00000097577, Adk, Cpap, Extl3,
Sorbs3, Myo10, Laptm4b, Polr2k, Gm24751, Utp23, Deptor, Myc, ENSMUSG00000098308, ENSMUSG00000091412, Ptk2, Gm49066, Nrbp2, Arhgap39, 1110038F14Rik, Gm49410, 5031439G07Rik, Hdac10, Dennd6b, Chkb, ENSMUSG00000079242, Gm44502, Ano6, Asb8, Tuba1c,
AU021063, Krt80, Mir1941, Cbx5, Carhsp1, Bfar, Pphln1-ps1, Snai2, Fgd4, Gm49595, Sdf2l1, Rimbp3, Itgb5, Pdia5, Slc49a4, 4932412D23Rik, Boc, Mir3081, Cblb, Alcam, Vgll3, Rcan1, Hlcs, Tmem242, Gm49959,
Zfp51, Gm49691, Zfp53, Zfp948, Anks1, ENSMUSG00000117007, ENSMUSG00000067575, Zfp101, Zbtb12, H2-T24, Tbcc, Ypel5, Rasgrp3, Fam98a, Ttc7, 4833418N02Rik, Gm29992, Gm50097, Mapre2, ENSMUSG00000086287, Sft2d3, Fam13b, Mcc, A930012L18Rik, Rps14,
Tcf4, Tmem134, Fam89b, Psat1, Carnmt1, Zng1, Sgms1, Sgms1os1, Mms19, Sfxn3, Poll, Dpcd, Gpam, ENSMUSG00000118099, Ablim1, Dclre1c, Dnajc1, Etl4, Qsox2, Dnlz, ENSMUSG00000086779, Adamtsl2, Tor2a, Tnfaip6, Fign,
Cobll1, ENSMUSG00000086881, Ptprj, Abtb2, Eif3m, Slc12a6, ENSMUSG00000096764, G630016G05Rik, ENSMUSG00000086328, Bmf, Ccdc9b, Disp2, Eif3j1, ENSMUSG00000104603, Galk2, Btbd3, ENSMUSG00000001768, Fam110a, Id1, E2f1, Sgk2, Slc35h1, Mrgbp, Tpd52l2, Fabp5,
Fndc3b, Pld1, Gm30074, Siah2, 4930593A02Rik, Ctso, Mnd1, Arhgef2, Gm55835, Ints3, Psmd4, Mindy1, Arnt, H4c14, Gm38227, Txnip, Pias3, Phgdh, Prmt6, Gar1, Ttll7, Ubap2, Atosb, ENSMUSG00000085223, Kdm4c,
ENSMUSG00000085482, Caap1, Ndc1, Fhl3, Trim62, Rnf19b, Sync, ENSMUSG00000077323, Gm28872, Gm13031, H6pd, Akap9, Dmtf1, Tmub1, ENSMUSG00000105858, Mrfap1, Lcorl, Gm43552, Atp10d, Coq2, Arhgap24, Tmem119, Gm42797, Tmem120b, Cdk2ap1,
Gusb, Castor2, Gm15627, Cyp3a13, ENSMUSG00000097559, Lncpint, 2210408F21Rik, Exoc4, Akr1b1, Cald1, Zfp282, Nt5c3, Herc6, Gadd45a, E230016M11Rik, Atoh8, Vamp8, Rtkn, Cyp26b1, A430078I02Rik, Arl6ip5, Pdzrn3, C1rl, Tnfrsf1a, Cracr2a,
2310001H17Rik, Gabarapl1, ENSMUSG00000097675, Ergic2, 4732416N19Rik, Qpctl, Snrpd2, Zfp235, Zfp111, Nudt19, ENSMUSG00000097509, Zfp175, Irf3, Zfp710, Gm15635, Chrdl2, ENSMUSG00000110301, Numa1, Mical2, Sox6, Bckdk, Prss36, Tial1, Gm32816, Tacc2,
Mir210, ENSMUSG00000109592, Mrgpre, Dhcr7, Eif4ebp1, Gm38414, ENSMUSG00000074357, Palld, Zfp963, Ocel1, Gpt2, Gm45640, Pla2g15, Mlycd, Map1lc3b, ENSMUSG00000110498, Dpy19l1, Gm47772, Tbrg1, D630033O11Rik, Sidt2, A830035O19Rik, Usp28, Dixdc1, Poglut3,
Rcn2, Csk, Cd276, ENSMUSG00000103486, Ccpg1, Pierce2, Slc17a5, Tmed3, Slc9a9, Uba5, Acad11, Glb1, Tmppe, Tgfbr2, Ppp2r3d, Tmem185a, F8a, Sh3bgrl, Cdkl5, Mrpl15, Atp6v1h, Pcmtd1, Vcpip1, Gm39590, Gm15603,
Tram1, Lactb2, Xkr9, Tmem70, Gsta3, Ptp4a1, Bag2, Imp4, Vma22, Ptpn18, Uggt1, Arid5a, Gm42417, Sema4c, ENSMUSG00000087589, ENSMUSG00000089767, Rfx8, Mrps9, Tgfbrap1, AI597479, Tex30, Wdr75, Tmeff2, Cavin2, Gls,
Hibch, Akap19, ENSMUSG00000100309, Gm20257, Stradb, Trak2, Tmem237, Als2, Gm973, Nbeal1, Cyp20a1, Abi2, Raph1, Mettl21a, Gm28982, Map2, Atic, Fn1, Apol7d, Gm29358, Gm37931, Cyp27a1, Mir375, Tuba4a, Gm28294,
Acsl3, Utp14b, Spata3, Agap1, Lrrfip1, Erfe, Hes6, Per2, Otos, Gpr35, Sned1, Ppp1r7, Panct2, Ppip5k2, Pam, Gm28404, Relch, Pign, Gm28466, ENSMUSG00000101224, Steap3, Slc35f5, Nckap5, Zranb3, Gm38026,
Slc41a1, Cdk18, Dstyk, Ppp1r15b, Gm26616, Plekha6, Gm38140, Ppp1r12b, Rnpep, Tmem9, ENSMUSG00000097113, Dennd1b, Gm37045, Gm29170, Gm25663, Rgs2, Edem3, 2810414N06Rik, Gm37115, 4930523C07Rik, ENSMUSG00000104111, Gm37469, Mgst3, Rxrg, Usp21,
Ufc1, Alyref2, ENSMUSG00000091993, Igsf8, Cep170, Cnih4, Enah, Disp1, Aida, Brox, Iars2, Gm37785, Rps6kc1, ENSMUSG00000103964, Pacc1, Sertad4, Gm15867, A130010J15Rik, Plxna2, A330023F24Rik, Zbtb2, Ginm1, Ppil4, Utrn, Stx11,
Phactr2, Aig1, Txlnb, Gm20655, Reps1, Nhsl1, Arfgef3, Gm32926, Perp, ENSMUSG00000092051, Akap7, Epb41l2, ENSMUSG00000112803, Gm48215, Hint3, Trappc3l, Tspyl1, Traf3ip2, Gm16364, Amd1, Zbtb24, ENSMUSG00000090708, 9030612E09Rik, Ascc3, Hsf2,
4930467K11Rik, Chst3, Vsir, Hk1, Hk1os, Hkdc1, Pbld1, Gm31763, Ado, Rhobtb1, Ank3, Bicc1, Ube2d1, Bcr, Ggt1, Zfp280b, Prmt2, Gm16240, Krtap10-33, ENSMUSG00000112864, Krtap10-21, Krtap10-25, Krtap10-34, Krtap10-20, Krtap10-10,
Krtap10-24, Gatd3a, Agpat3, Gm47992, Hacl2, Ptbp1, Gadd45b, Thop1, Aldh1l2, Nuak1, Gm47962, Igf1, Tmcc3, Gm48880, Gm34574, Slc6a15, Acss3, E2f7, Osbpl8, Ptprr, Cnot2, Lrrc10, Rap1b, Gm4478, Gm48435,
Ppm1h, Slc16a7, Gm30539, Mettl1, Eef1akmt3, Shmt2, Stat6, Rnf41, Rab5b, Dgka, Gdf11, Cd63, Gm18755, Rnf185, 8430429K09Rik, ENSMUSG00000084170, Rnf215, Lif, Ascc2, Ap1b1, Rhbdd3, Urgcp, Polm, Cep68, Sertad2,
Fam161a, ENSMUSG00000032985, Rtn4, ENSMUSG00000085772, Nsg2, C1qtnf2, Cyfip2, Trim7, Mgat4b, Xtbd1, Tcf7, Sowaha, ENSMUSG00000054450, Mfap3, Fam114a2, Gm12249, Flcn, ENSMUSG00000087249, Med9, Med9os, Flii, Mief2, Mir5100, Aldh3a2, Adora2b,
Cenpv, Snord49b, Snord49a, 2410006H16Rik, ENSMUSG00000085762, Trim16, Pmp22, Arhgap44, Usp43, Stx8, Cfap52, Borcs6, ENSMUSG00000072809, 9130213A22Rik, Eif5a, Slc16a11, Slc25a11, Rnf167, Pimreg, Ctns, Shpk, Or1d2, Mettl16, Rpa1, Smyd4,
Pitpna, Rph3al, ENSMUSG00000087398, Tlcd1, Mir7653, Rab34, Spag5, Slc46a1, Ccnq, Wsb1, Tmem98, Nle1, Ap2b1, Ggnbp2, Chct1, Med13, Ptrh2, Gdpd1, Gm11479, Trim37, Gm11491, ENSMUSG00000095969, Mtmr4, Rnf43, Mks1,
Vezf1, Trim25, Nme2, Nme1, Nme1-nme2, Rsad1, Lrrc59, Pdk2, Fam117a, Ube2z, Nfe2l1, Copz2, Mir152, Gm11532, Socs7, Cwc25, Cacnb1, Gm11629, Ormdl3, Krtap1-5, Krtap9-3, Krtap4-2, Krtap4-6, Gm14180, Gm52963,
Krtap4-8, Krtap4-21, Krtap4-16, Krtap31-1, Gm11561, Krtap16-1, Klhl11, Gm44544, Stat3, Coasy, Rundc1, Gm27029, Ptges3l, Vat1, Tmem101, Ubtf, Slc25a39, ENSMUSG00000086283, Mapt, 1810010H24Rik, Arsg, Wipi1, Abca5, Kcnj2, Mtnap1,
Vcf1, 1700092K14Rik, Btbd17, Nat9, Slc38a12, Nup85, Mif4gd, Tsen54, Caskin2, Erln, H3f3b, Srp68, Zacn-ps, St6galnac2, ENSMUSG00000098792, Mfsd11, Srsf2, Sec14l1, Septin9, Tmc6, Birc5, Socs3, Timp2, Gm11752, Chmp6,
Cep131, Tepsin, Ndufaf8, Slc25a10, ENSMUSG00000086929, Pycr1, Fasn, Csnk1d, Gm31938, Itsn2, Ttc32, Platr19, ENSMUSG00000097627, ENSMUSG00000118655, Cpsf3, ENSMUSG00000062352, Ywhaq, Gm4419, Adi1, Sntg2, Cbll1, Stxbp6, Nova1, 1810007C17Rik, Nfkbia,
Sstr1, Gm527, Fkbp3, 9330151L19Rik, Gm49383, 4930404H11Rik, Dhrs7, Six4, Gphn, Gm48226, Pals1, Tmem229b, Gm47767, Actn1, Gm47766, Dcaf5, Susd6, Gm47941, Psen1, ENSMUSG00000113776, Ttll5, Erg28, Gstz1, Pomt2, Adck1,
Gm5655, Tshr, Ptpn21, Gm26839, Trip11, ENSMUSG00000093579, Unc79, Ifi27, Ifi27l2b, Serpina11, ENSMUSG00000112971, Gm15996, Klc1, Mir203, Nudt14, ENSMUSG00000095210, Ncapg2, D430020J02Rik, Rapgef5, Edaradd, Trim27, H1f3, H4c3, BC005537, Uqcrfs1,
Serpinb1b, Serpinb6a, 1110046J04Rik, Psmg4, ENSMUSG00000100022, Txndc5, Gcnt2, Elovl2, Smim13, Phactr1, Atxn1, 5033430I15Rik, Ninj1, Cks2, Sfxn1, Unc5a, Nsd1, Gm49359, Zfp934, Platr25, ENSMUSG00000096098, Fbp2, Gm47585, Rsl1, Zfp429,
Zfp729b, Krabd5, 4930525G20Rik, Mrpl36, Cep72, ENSMUSG00000086743, Rfesd, Fam81b, Arrdc3, ENSMUSG00000114554, Hapln1, Vcan, Arsb, Gm47210, ENSMUSG00000093106, Lhfpl2, Pde8b, F2r, Arhgef28, Pik3r1, Erbin, Nln, Sgtb, ENSMUSG00000086092, Cspg4b,
Pelo, Itga1, Gm49395, Isl1, Ngly1, Oxsm, Kcnk5, Kcnk16, ENSMUSG00000114937, Mrps16, Ap3m1, Kat6b, Gm47907, ENSMUSG00000114349, Sh3bp5, Ankrd28, Galnt15, Gm23946, Ogdhl, ENSMUSG00000115523, Gm49124, Cgrrf1, ENSMUSG00000061510, ENSMUSG00000115410, Gm18811,
Naa30, Gm49076, ENSMUSG00000076760, Mmp14, Bcl2l2, Gm20521, Ipo4, Ltb4r2, Gm8971, Micu2, ENSMUSG00000097303, Mtmr6, Spata13, Gm41177, Esd, Elf1, Klf5, Dzip1, Pcca, Tmtc4, Nalcn, Rimoc1, Gm2093, Npr3, Gm5144,
Ropn1l, Gm49208, Cct5, Atpsckmt, Cpq, Nipal2, ENSMUSG00000115829, Gm34529, Azin1, Gm49077, Cthrc1, Angpt1, Eny2, Nudcd1, Pkhd1l1, 4930548G14Rik, Gm9920, Ntaq1, Fbxo32, Gm15943, Tmem65, Ndufb9, Tatdn1, ENSMUSG00000116498, St3gal1,
Dennd3, Adgrb1, ENSMUSG00000093340, Ly6m, Ly6e, Top1mt, Mafa, Zc3h3, Gsdmd, Eef1d, Tigd5, Pycr3, Sack1h, Plec, Gpaa1, Adck5, Gm49413, Tonsl, Gm35933, Rbfox2, ENSMUSG00000116413, Mfng, ENSMUSG00000097085, Lgals1, H1f0,
Gm49544, Micall1, Cbx6, Npcd, Cacna1i, Mir6957, St13, Tef, Gm17597, Gm49476, Ccdc134, Cenpm, Cyb5r3, Arfgap3, Tspo, Arhgap8, Gm20556, Gm19277, Atxn10, Cdpf1, Trmu, Gm49548, Ncaph2, Lmf2, Sco2,
Slc2a13, Gm17546, Rapgef3, Drc2, Fkbp11, Lmbr1l, Tuba1b, Gm5475, Tns2, Zfp740, Slc61a1, Prr13, Pcbp2, Map3k12, Copz1, Zfp263, Adcy9, Tfap4, Vasn, Rogdi, ENSMUSG00000087168, Hapstr1, ENSMUSG00000093251, Dexi, Zc3h7a,
Gspt1, Mir1945, Ercc4, Parn, Pkp2, Tmem191, Crkl, Lztr1, P2rx6, Lrrc74b, Slc7a4, Dgcr6, Ranbp1, Trmt2a, Tango2, Parl, Ephb3, Gm49607, Rtp4, A230028O05Rik, Il1rap, 4632428C04Rik, Gm536, Ncbp2, Ncbp2as2,
Tnk2, Fyttd1, Lmln, Slc12a8, Kalrn, Hspbap1, Dtx3l, Iqcb1, Eaf2, Plcxd2, ENSMUSG00000102101, Gm25986, Robo2, Mir99ahg, ENSMUSG00000102344, E330011O21Rik, Chodl, Jam2, Gm32624, 4930553J12Rik, Gm49727, Cryzl1, Atp5po, ENSMUSG00000087190, Smim11,
1810053B23Rik, Vps26c, Sh3bgr, Tiam2, Synj2, Tmem181a, Rsph3b, Gm49719, 6530411M01Rik, Wtap, Wdr27, 1600012H06Rik, Lnpep, Gm7531, Zfp54, Gm50433, Zfp820, Zfp946, Mmp25, Rab26, ENSMUSG00000117423, Pkd1, Ergic1, Dusp1, Gm50295,
Hmga1, Gm49774, Spdef, ENSMUSG00000085846, Gm50245, Glp1r, Gm50249, ENSMUSG00000013562, Adamts10, Angptl4, B3galt4, Neu1, Mir6975, Ier3, Nrm, Ppp1r18, Dhx16, ENSMUSG00000092368, Trim39, Trim26, Slc29a1, Mymx, Gm41584, Mir6976, Pex39,
Ccnd3, Satb1, Fem1a, Uhrf1, Ptprs, Safb2, Safb, Pja2, AU016765, Gm18138, Tmem232, Ankrd12, Ptprm, Tgif1, Lpin2, Wdr43, ENSMUSG00000117637, Alk, Spast, Ltbp1, Cdc42ep3, Calm2, ENSMUSG00000117414, ENSMUSG00000084719, Map3k8,
4833419F23Rik, Gm50096, Gm10556, Svil, Abhd3, 4930563E18Rik, Osbpl1a, Gm49970, Dsg2, Rnf138, Lrrtm2, Dnajc18, Tmco6, Gm15333, Lars1, Kcnn2, Fem1c, Cdo1, Ap3s1, Lvrn, Slc26a2, Arhgef37, Gm50119, Tubb6, Rab27b,
Poli, Elac1, Mapk4, Gm9925, Gm37216, Mrpl21, Ighmbp2, Cpt1a, Chka, Cabp2, Pitpnm1, Carns1, Pcx, Dpp3, Slc29a2, Cd248, LOC132660285, Cst6, Ccdc85b, Mus81, ENSMUSG00000117966, Ap5b1, Map3k11, Pcnx3, Gm50315,
ENSMUSG00000094281, Syvn1, Vps51, Gm50198, Prdx5, Trmt112, Stip1, Mark2, Rtn3, Ganab, Fth1, Rab3il1, Fads2, ENSMUSG00000064032, Patl1, Osbp, Dtx4, Cep78, C130060C02Rik, 2410080I02Rik, Apba1, Pip5k1bos, Smarca2, Vldlr, Asah2,
Minpp1, Gm54639, Atad1, Ankrd22, Fas, Lipa, Fgfbp3, Pdlim1, Sorbs1, ENSMUSG00000097740, Zfp518a, Mir8092, Pik3ap1, Marveld1, Gm6937, Zfyve27, Cpn1, Chuk, Sec31b, Slf2, Lzts2, Pdzd7, Kazald1, Kcnip2, Gm50196,
Nfkb2, Fbxl15, Trim8, Wbp1l, Gm50339, Gsto2, Add3, Rbm20, Gm16298, Pdcd4, Dclre1a, Nhlrc2, B230217O12Rik, Atrnl1, Cacul1, Eif3a, Fam171a1, Prpf18, Proser2, Echdc3, Itih2, Il15ra, Rsu1, Gm13270, ENSMUSG00000104106,
Arl5b, Nsun6, Carlr, Gm13344, Acbd5, Yme1l1, Mastl, Nxph2, Hnmt, Ndor1, Tmem203, Sapcd2, Edf1, Ajm1, Ubac1, Nacc2, Snapc4, Gm13563, Surf6, Vav2, Prrt1b, Tbc1d13, Fubp3, Prdm12, ENSMUSG00000085224,
Plpp7, Mir3154, Mir199b, Bbln, Slc25a25, Gm37169, Fpgs, Angptl2, Gsn, Gm43761, Dab2ip, ENSMUSG00000025201, Stam2, Rprm, Nr4a2, Acvr1, ENSMUSG00000064263, Rpl36a-ps4, ENSMUSG00000052371, Nfe2l2, E030042O20Rik, Ccdc141, Ube2e3, Neurod1, Itprid2,
Dnajc10, Fam171b, Agbl2, Slc39a13, Pacsin3, Large2, Cd82, Ldlrad3, Ehf, Cat, Lmo2, A930018P22Rik, Rcn1, Fmn1, Gm13986, Vps39, Zfp106, Epb42, Mapda, Lcmt2, Trp53bp1, Pdia3, Catsper2, Gm22953, Mfap1b,
Spg11, Trpm7, Ciao1, Tmem127, Bcl2l11, Snrpb, Vps16, Pced1a, Lzts3, Smox, Cds2, Gpcpd1, Plcb1, Flrt3, Kif16b, Kif16bos, Kiz, Gins1, Slc52a3, Defb28, ENSMUSG00000084935, Gss, ENSMUSG00000085010, Edem2, Gm17581,
Rbm39, Dlgap4, 4930405A21Rik, Snhg17, Zhx3, Lpin3, Chd6, Gm45447, ENSMUSG00000099632, Gm14321, Nfatc2, Rbm38, Zbp1, Stx16, Ctsz, Taf4, 4921531C22Rik, Slco4a1, Nkain4, Gm14341, Hnf4g, Tpd52, Slc10a5, Gm38303, Ythdf3,
Gm30667, Mtfr1, Tbl1xr1, Skil, Pabpc4l, ENSMUSG00000102715, ENSMUSG00000103012, Gm20402, Ufm1, Wwtr1, Erich6, Slc33a1, Gm26850, Mir8120, ENSMUSG00000090941, Bche, ENSMUSG00000096400, Serpini1, Etfdh, 4930579G24Rik, Asic5, ENSMUSG00000074513, Fbxw7, Crabp2, ENSMUSG00000096792,
ENSMUSG00000078691, Ubqln4, Rit1, Krtcap2, Trim46, Efna3, Adar, Rorc, Cdc42se1, Mllt11, Polr3gl, Rbm8a, 4930406D18Rik, A230001M10Rik, Trim33, Magi3, Rhoc, Rap1a, Chil5, Lrif1, Rbm15, Csf1, Gm12499, Gm12524, Amigo1,
Elapor1, Gm37859, ENSMUSG00000105509, Amy2-ps1, Dph5, A930005H10Rik, Alg14, Cnn3, A530020G20Rik, Arhgap29, Usp53, Gm43653, Egf, 6330410L21Rik, ENSMUSG00000106130, ENSMUSG00000097031, Ube2d3, 4930539J05Rik, Slc39a8, Ppp3ca, Lamtor3, Gm43689, Gm16559, Rap1gds1, Bcl10,
Ifi44l, Nexn, 1810013D15Rik, Cth, Penk, ENSMUSG00000085996, Gm11837, Ripk2, Parail, Gm11915, Rragd, Smim8, Aco1, ENSMUSG00000094959, ENSMUSG00000095871, Mir5123, Vcp, Ccin, Gne, Gm12411, ENSMUSG00000085876, Alg2, Sec61b, Nr4a3, Stx17,
Tmeff1, Mexis, Pakap, Zkscan16, Dnajc25, Snx30, Zfp37, Slc31a2, ENSMUSG00000096713, Tmem268, Tle1, C630043F03Rik, Rasef, ENSMUSG00000085034, Lurap1l, ENSMUSG00000086293, Bnc2, Cyp2j13, Patj, Ror1, 0610043K17Rik, Acot11, Dio1, Lrp8os2, Btf3l4,
Osbpl9, Ttc39a, Gm12808, Cmpk1, Gm24045, Nsun4, Tspan1, Mast2, Ccdc17, Hectd3, Ccdc30, Hivep3, Trit1, Gm55994, Sf3a3, Yrdc, 1110065P20Rik, Eva1b, AU040320, Ncdn, Zmym4, Gm12939, Nhsl3, ENSMUSG00000087575, Tmem39b,
Col16a1, ENSMUSG00000085517, Sytl1, Nipal3, Ephb2, Rap1gap, Rap1gapos, Otud3, Iffo2, 4933427I22Rik, Klhdc7a, Mir2139, Arhgef10l, Fblim1, Slc25a34, Gm13245, Zfp984, Gm20707, Pik3cd, Errfi1, Acot7, Vwa1, Ccnl2, Gm16008, Ttll10,
Gm13648, AW011738, Cdk14, Sri, Rundc3b, Abcb1b, Gm5106, Pus7, ENSMUSG00000086769, Galntl5, Kmt2c, 1700096K18Rik, Paxip1, Dnajb6, ENSMUSG00000053121, Cib4, Cenpa, Tmem214, Gm43808, Ost4, Abhd1, Eif2b4, Snx17, Zfp513, Gm10463,
Tnip2, Nop14, Grk4, Rgs12, Hgfac, Sh3tc1, Tada2b, Cfap184, Man2b2, Wfs1, Cd38, Gm42966, Adgra3, Gm42460, Ccdc149, Pi4k2b, Cckar, Pgm2, Gm43837, Klb, Smim14, ENSMUSG00000107195, N4bp2, ENSMUSG00000106978, Rbm47,
Apbb2, Gabra4, Gm42571, Usp46, Pdgfra, Gm42802, ENSMUSG00000107061, Tmem165, Ppat, Paics, Alb, Rchy1, Thap6, Uso1, Shroom3, Antxr2, Gm42759, Bmp3, Lin54, ENSMUSG00000106586, Hsd17b13, Lrrc8b, Lrrc8c, Cdc7, Tgfbr3,
Gm26692, ENSMUSG00000105421, Slc49a3, Crlf2, Gm43676, ENSMUSG00000106191, Ssh1, Oasl1, Gm13822, ENSMUSG00000086054, Hnf1aos2, Pla2g1b, ENSMUSG00000081282, ENSMUSG00000086849, Tbx5, Naa25, Atxn2, Cux2, Orai1, ENSMUSG00000106555, Gm38102, Gm42907, B3gnt4, Clip1, Gm42651,
Gm43797, Pitpnm2, ENSMUSG00000104932, Glt1d1, Rabgef1, Mir7228, Tmem270, Ift22, 4933404O12Rik, Serpine1, Mir7036, Srrt, Mospd3, ENSMUSG00000105408, Pcolce, Lrch4, Sun1, Gpr146, Snx8, Eif3b, Lfng, Gm43703, ENSMUSG00000104836, Gm7291, Smurf1,
Plut, Slc7a1, Medag, Tex26, Wdr95, ENSMUSG00000106674, Fry, Gm42556, Stard13, Bet1, Asns, Umad1, Ica1, Foxp2, Cped1, Aass, Cpa2, Podxl, Creb3l2, Zc3hav1l, 5830405F06Rik, Gm18964, Try10, Gm29430, Hoxa3,
Gm28308, Hoxa9, Scrn1, Mturn, Gm28402, Gm25726, Abcg2, Herc3, Ndnf, Igkv8-30, Igkv8-26, Igkv8-24, Igkv8-18, Rpia, Gm44427, Tmem150a, Tgoln1, Gm43890, Tet3, B230319C09Rik, Paip2b, Cct7, Pradc1, 1600020E01Rik, Mxd1,
Antxr1, Gm44414, Rab43, Gata2, Mcm2, Gm44178, Hdac11, Gm45218, Prickle2, Gm15737, Gm32592, Foxp1, ENSMUSG00000088699, Gm44169, Edem1, Lmcd1, Ogg1, Il17rc, Emc3, Fancd2, Gm43912, Raf1, ENSMUSG00000107994, Rpl32, Snora7a,
Tmcc1, ENSMUSG00000092625, Zfand4, Gm44317, Gm44124, Gm44148, Necap1, Ptpn6, Chd4, Mir7045, Mir8113, Ltbr, Rad51ap1, Ferry3, Foxm1, Rhno1, Ddx47, Atf7ip, Gm44140, Plbd1, Erp27, Sspn, Tm7sf3, Klhl42, Bicd1,
Gm20553, Gm15873, ENSMUSG00000108392, Zfp580, Zfp28, Zfp551, Rnf225, Hif3a, Psg16, Irf2bp1, Ppp1r13l, Clasrp, Cic, Lipe, 2310022A10Rik, Akt2, Map3k10, Dll3, Spint2, 1700020L13Rik, Wdr62, E130208F15Rik, Nphs1, Kirrel2, Gapdhs,
Hamp2, Cebpg, ENSMUSG00000108333, Uri1, ENSMUSG00000074903, Zfp715, Myh14, Nosip, Prrg2, Nucb1, Hsd17b14, Bcat2, Nav2, Svip, Tubgcp5, Mphosph10, Mcee, 1810008I18Rik, Lysmd4, 1700112J16Rik, Mef2a, 4833412C05Rik, Akap13, Gm44974, Arpin,
Idh2, Gm15880, Homer2, Stard5, Gm16638, Prss23, Acer3, Tsku, Map6, Art5, Stk33, 1700095J03Rik, Rras2, Syt17, Gp2, ENSMUSG00000053081, Usp31, Gga2, Prkcb, Ypel3, ENSMUSG00000055323, Zfp553, Itgal, Gm39090, Hsd3b7,
Pycard, Gm45205, Acadsb, Ikzf5, Gm16764, ENSMUSG00000097595, Mgmt, Fuom, Sirt3, Psmd13, Tmem80, Deaf1, Eps8l2, Taldo1, Tspan4, Polr2l, Mob2, Krtap5-26, Krtap5-23, Krtap5-25, Krtap5-22, Gm4553, ENSMUSG00000066101, Krtap5-21, Krtap5-5,
Krtap5-24, Gm47762, ENSMUSG00000090455, Krtap5-20, ENSMUSG00000089731, Krtap5-1, Krtap5-4, Gm38321, Mir3105, LTO1, Bc1, Camsap3, Stxbp2, Ccl25, Elavl1, Lig4, Abhd13, Ing1, ENSMUSG00000047935, Gm15347, Adprhl1, Erich1, ENSMUSG00000074461, Atp7b, Alg11,
Slc25a15, 1810012K16Rik, Nsd3, Pomk, Dusp26, Dlc1, Asah1, Sorbs2, Lrp2bp, Stox2, Ing2, Cdkn2aip, E030037K01Rik, Spcs3, Fbxo8, Cep44, ENSMUSG00000109930, Mfap3l, Clcn3, ENSMUSG00000045746, Sh3rf1, Lpl, Atp13a1, Zfp866, Gatad2a,
Hapln4, Ncan, Isyna1, ENSMUSG00000080058, Myo9b, Haus8, Abhd8, Mrpl34, Pgls, Zfp882, Tpm4, Cherp, Tmem38a, Smim7, Hmox1, Gm45286, Elmod2, Gm45823, Dnajb1, Palm3, Cacna1a, Nfix, Gcdh, ENSMUSG00000118643, Zfp791,
Adcy7, Chd9, Rbl2, Gm36670, ENSMUSG00000110274, ENSMUSG00000110710, Gm15889, Usb1, Zfp319, ENSMUSG00000110642, Gm45725, B3gnt9, Tmed6, Nob1, Cmtr2, Gabarapl2, 6430548M08Rik, Gm26971, ENSMUSG00000088233, Arv1, Ttc13, Gm45746, Tmem123, Cwc15, Kdm4d,
Gm16568, Cep295, Zfp846, Olfm2, Qtrt1, Gm16853, Kank2, Rab3d, Epor, 1810064F22Rik, Zfp810, St14, Srpra, Foxred1, AW551984, Gramd1b, A030010E16Rik, Usp2, Ift46, Mpzl2, Fxyd6, Gm31816, Htr3a, Tmprss5, Ttc12,
2310030G06Rik, Cryab, Hspb2, Alg9, Sik2, Exph5, Gm47175, ENSMUSG00000074284, Fam219b, ENSMUSG00000097445, Aagab, Iqch, Parp16, Ubap1l, Trip4, Fbxl22, Rps27l, Tpm1, M5C1000I18Rik, C2cd4b, Rora, Gm47233, Adam10, Tcf12, 4930509E16Rik,
Rab27a, Leo1, Tmod3, Sh3bgrl2, Ibtk, ENSMUSG00000103715, Gm28231, Adamts7, Nck1, Stag1, Ppp2r3a, Acp3, Poc1a, Zmynd10, Ifrd2, Gm16343, Slc38a3, Mst1r, Inka1, Gmppb, Amt, Slc26a6, Shisa5, ENSMUSG00000025646, Dhx30,
Ptpn23, Als2cl, Tmie, Ccrl2, Ubp1, Cx3cr1, ENSMUSG00000111792, 5830454E08Rik, Nktr, Zbtb47, ENSMUSG00000097820, ENSMUSG00000092042, Cyp8b1, Gask1a, Pomgnt2, ENSMUSG00000111873, 9530059O14Rik, 1810030O07Rik, 5730405O15Rik, Mospd1, Zfp449, Hapstr2, F8, Fundc2, Mtcp1,
Brcc3, Cmc4, Dmd, Pdk3, Gm14807, Amer1, Eda2r, ENSMUSG00000081748, 5730416F02Rik, Gm15154, Psmd10, Atg4a, Acsl4, Txlng, Vegfd, Arhgap6, Mid1, Xkr4, Sox17, Gm37587, Lypla1, Gm37988, Tcea1, Rgs20, Oprk1,
Alkal1, ENSMUSG00000097797, ENSMUSG00000079671, Snhg6, Tcf24, ENSMUSG00000104025, Cspp1, Arfgef1, Slco5a1, Msc, ENSMUSG00000054493, Trpa1, Terf1, 4930444P10Rik, Rpl7, Rdh10, Ube2w, Gm38342, Jph1, Paqr8, 6720483E21Rik, Efhc1, Tram2, Gm28287, Tmem14a,
Gm7094, ENSMUSG00000099343, Kcnq5, Rims1, Ogfrl1, B3gat2, Smap1, Fam135a, Lmbrd1, Adgrb3, Gm9884, Prim2, 1700001G17Rik, Gm38173, Zfp451, Mir5103, ENSMUSG00000102336, Arhgef4, Smim39, Gm38049, Hs6st1, Cnnm4, Ankrd39, Actr1b, Vwa3b,
Unc50, Coa5, Mgat4a, ENSMUSG00000102650, Mrpl30, Mitd1, Lonrf2, Cnot11, Rnf149, ENSMUSG00000102471, Creg2, ENSMUSG00000097083, Il1r1, ENSMUSG00000103106, ENSMUSG00000097063, Gpr45, ENSMUSG00000041878, Nck2, Uxs1, Bivm, Ercc5, Gulp1, Col3a1, ENSMUSG00000105211, Gm28906,
Slc40a1, Gm28151, Slc39a10, Gm31812, Mfsd6, Inpp1, Ormdl1, Pms1, Gm28778, Asnsd1, Gm28551, Asdurf, Stk17b, Hecw2, Ccdc150, Coq10b, ENSMUSG00000103030, Hspd1, Hspe1, Mars2, Plcl1, Satb2, ENSMUSG00000104310, Maip1, Tyw5,
Kctd18, Clk1, Orc2, Gm15834, Cflar, ENSMUSG00000097573, Bmpr2, Ica1l, Wdr12, Pard3b, Nrp2, ENSMUSG00000100811, Eef1b2, Ndufs1, ENSMUSG00000098850, 1700039I01Rik, Klf7, Creb1, ENSMUSG00000100437, Ccnyl1, 2810408I11Rik, ENSMUSG00000102140, Plekhm3, Rpe, Lancl1,
Erbb4, Gm16076, ENSMUSG00000101387, Ikzf2, Bard1, ENSMUSG00000099707, Mreg, ENSMUSG00000094655, ENSMUSG00000093956, ENSMUSG00000093843, Tmem169, Pecr, Marchf4, Rpl37a, Igfbp2, Igfbp5, Tns1, Aamp, Pnkd, Tmbim1, Ctdsp1, Cnot9, Usp37, Zfp142, Bcs1l,
Wnt6, Cdk5r2, Cryba2, Ihh, Cnppd1, Retreg2, Zfand2b, Gm29253, Ankzf1, Atg9a, Dnajb2, Dnpep, Des, Speg, Asic4, Chpf, Tmem198, Obsl1, Inha, Epha4, Gm28386, Rnf228, Sgpp2, Mogat1, ENSMUSG00000090486,
Serpine2, Col4a4, Col4a3, ENSMUSG00000065055, Slc19a3, Trip12, Fbxo36, Cab39, Itm2c, 2810459M11Rik, Armc9, Nmur1, Ptma, Nppc, Dis3l2, Efhd1, Efhd1os, Kcnj13, Ngef, Neu2, Atg16l1, Dgkd, Gm19582, Ugt1a7c, Dnajb3,
Arl4c, Sh3bp4, Gm38277, Gm36970, Mlph, Rab17, Gm28199, Ramp1, Ilkap, Gm28382, Gm19085, Twist2, Or9s15, ENSMUSG00000101995, Dusp28, Rnpepl1, 5033417F24Rik, Capn10, Aqp12, Kif1a, Mterf4, Gm28535, Ano7, Hdlbp, Farp2,
Stk25, Dtymk, Ing5, Slco4c1, Macir, Gm53038, Gm7967, Rnf152, Gm17634, Tnfrsf11a, Zcchc2, Gm7160, Phlpp1, Gm20753, ENSMUSG00000100247, ENSMUSG00000054006, Bcl2, Kdsr, Clasp1, Tfcp2l1, ENSMUSG00000101179, Inhbb, Ralb, Gm27184, Tmem185b,
Epb41l5, Gm3551, Sctr, ENSMUSG00000101386, Insig2, Gm37174, Ccdc93, Htr5b, Ddx18, Dpp10, Actr3, Lypd1, Mgat5, Ccnt2, 2900009J06Rik, R3hdm1, ENSMUSG00000101535, Cxcr4, Thsd7b, Cd55b, Cd55os, Cd55, ENSMUSG00000085526, Pfkfb2, Gm29427,
Yod1, AA986860, Gm25549, Dyrk3, Eif2d, Rassf5, Ikbke, Gm37954, Srgap2, Fam72a, ENSMUSG00000095841, Rab7b, Pm20d1, Slc45a3, Elk4, Slc60a1, Gm29629, Gm10188, Lemd1, Klhdc8a, Nfasc, Pik3c2b, Gm28040, Golt1a, Kiss1,
ENSMUSG00000116158, Etnk2, Gm37368, Gm28441, Btg2, Adora1, Adipor1, Klhl12, Gm37935, Ube2t, Gm26642, Ipo9, Nav1, ENSMUSG00000054412, Csrp1, Phlda3, Tnnt2, Gm37759, Kif21b, Gm15850, Inava, Gpr25, Gm26781, Camsap2, Ddx59,
9230116N13Rik, Zfp281, Platr23, ENSMUSG00000104360, Nr5a2, ENSMUSG00000102277, Lhx9, Crb1, Cdc73, Glrx2, Uchl5, Ro60, Swt1, Trmt1l, Niban1, 1700025G04Rik, Lamc2, Lamc1, Npl, Glul, Teddm2, Mir8114, Gm9530, Ier5, Mr1,
Xpr1, Lhx4, Qsox1, ENSMUSG00000102837, Tor1aip1, Tor1aip2, Fam163a, Nphs2, Soat1, Abl2, Tor3a, Ralgps2, ENSMUSG00000101905, ENSMUSG00000109913, ENSMUSG00000049881, Rasal2, Astn1, Mrps14, Mir199a-2, Dnm3os, Mettl13, Vamp4, Myoc, Gm22671, Scyl3,
Mettl18, Firrm, Ccdc181, Gm32569, Sft2d2, Dcaf6, Mpc2, Mpzl1, ENSMUSG00000088618, ENSMUSG00000102363, Gm37856, Pou2f1, Gm26665, Gm7626, ENSMUSG00000091393, Pogk, Gm37982, Uck2, ENSMUSG00000102909, Mir6347, Tmco1, Aldh9a1, Pbx1, Gm7299, Olfml2b,
Mpz, Sdhc, Pcp4l1, Adamts4, Pfdn2, Nit1, Nectin4, ENSMUSG00000094668, Dcaf8, Pea15a, Dusp23, Apcs, Or10j28-ps1, Or6k6, Fmn2, Opn3, Chml, Exo1, Sdccag8, ENSMUSG00000102432, ENSMUSG00000101746, Desi2, Hnrnpu, Kif26b, Gm16564
